# POTEE

Organism: Homo sapiens
Source: Harmonizome dataset Pathway Commons Protein-Protein Interactions
Set type: interacting protein
Association: protein-protein associations from low-throughput or high-throughput protein-protein interaction data
Measurement: association by data aggregation

POTE ankyrin domain family, member E.  (NCBI Entrez Gene Database, 445582)

Genes (373):
ACADVL ACBD5 ACP1 ACSL3 ACSL5 ACTA2 ACTB ACTG2 ADAP1 ADD1 ADD3 ADNP AGPS AHNAK AIP AKT1 ALDH1B1 AP1B1 AP2B1 AP3S1 ARCN1 ARF3 ARF4 ARF5 ARF6
ARHGAP1 ARHGAP8 ARL1 ATE1 ATP1A1 ATP5F1A ATXN2L B3GAT3 BMI1 BZW1 BZW2 CAPZA1 CAPZB CBX1 CBX3 CBX5 CD9 CDH1 CDK1 CFL1 CHAMP1 CHD3 CHD4 CHD5 CHMP2A
CHMP4B CKB CLIC1 CLTC CNN2 CNOT9 COPA COPB1 COPB2 CPT1A CSE1L CTBP1 CTBP2 CTNNB1 CTNND1 CUL3 CYFIP1 CYTH1 CYTH2 CYTH3 DDX21 DDX6 DHX9 DIAPH1 DNM2
DRG1 DSTN DTYMK DUSP23 DYNC1H1 DYNC1I2 DYNC1LI2 DYNC2H1 ECPAS EEF1A1 EEF1A1P5 EEF1A2 EHD1 EHD4 ENO1 EPB41L2 EPCAM ERAP1 ESYT1 ETHE1 EZH2 FANCI FAR2 FASN FAU
FDFT1 FMR1 FNTA G3BP1 G6PD GAPDH GCN1 GNPAT GRPEL1 H1-10 H2AC12 H2AC13 H2AC14 H2AC19 H2AC20 H2AC25 H2AC4 H2AC6 H2AC7 H2AJ H2BC11 H2BC12 H2BC12L H2BC13 H2BC14
H2BC15 H2BC17 H2BC18 H2BC21 H2BC26 H2BC3 H2BC5 H2BC7 H2BC9 H3-3A H3-4 H3-5 H3C15 H3C2 H4C6 HADHA HADHB HLA-A HLA-B HLA-H HNRNPA1 HNRNPF HNRNPH1 HNRNPH2 HNRNPR
HNRNPU HSD17B4 HSDL2 HSP90AB1 HSPD1 IGF2BP1 IQGAP1 ITGA6 ITGB1 ITGB4 KEAP1 KIF5B KPNA4 KPNB1 KRAS LBR LDHA LDHB LGALS3 LGALS4 LLGL2 LRIF1 LRPPRC LRRC59 MAPK1
MARCKSL1 MCCC1 MCCC2 MOV10 MX1 MYBBP1A MYH14 MYH9 MYO18A MYO1E NAA15 NACA NIPSNAP1 NIPSNAP2 NPM1 NSDHL NSF NSL1 NTPCR NUCLEOLIN NUDT4 PABPC1 PCCA PCCB PCMT1
PDS5A PDZD8 PFKL PFKP PGAM1 PHB1 PHB2 PHGDH PHLDB1 PIGS PITPNB PKM PKN2 PLEK2 PLLP PLS1 POGZ POTEF POTEI POTEJ PPIA PPP1CA PRKACA PRKCSH PRKDC
PTGES2 PTPN9 RAB11A RAB6A RABL6 RAC2 RALA RALB RAN RANBP1 REPS1 RHEB RPL10A RPL11 RPL12 RPL13A RPL13AP3 RPL14 RPL15 RPL17 RPL18 RPL18A RPL19 RPL21 RPL22
RPL23 RPL23A RPL24 RPL26 RPL26L1 RPL27 RPL27A RPL28 RPL3 RPL30 RPL31 RPL32 RPL34 RPL35 RPL35A RPL36 RPL36A RPL36AL RPL37A RPL4 RPL5 RPL6 RPL7 RPL7A RPL8
RPLP0 RPLP1 RPN1 RPN2 RPS10 RPS11 RPS12 RPS13 RPS15A RPS18 RPS19 RPS2 RPS20 RPS23 RPS24 RPS26 RPS3 RPS3A RPS4X RPS5 RPS6 RPS7 RPS8 RPS9 RPSA
RRAS SAR1A SARNP SCCPDH SCP2 SEC22B SEPTIN11 SEPTIN2 SEPTIN7 SEPTIN9 SFXN1 SGPL1 SLC25A1 SLC25A24 SLC25A3 SLC25A5 SMARCA4 SMG6 SNAPIN SNX5 SP1 SPTAN1 SPTBN1 SQOR SRP54
SRP72 SRP9 SRPK1 SRSF4 SRSF5 SRSF6 SSRP1 STARD10 STAU1 STXBP5 SUMO1 TAGLN2 TBC1D4 TFRC TLN1 TMEM109 TMEM33 TMOD2 TMOD3 TPD52 TPD52L2 TPM3 TRIM28 TSPAN8 TTC39B
TUBA1A TUBA1C TUBB UBC UBE2N UCHL5 UCK2 VPS51 VSNL1 VTA1 XPO1 XPO7 XRCC6 YBX1 YBX3 ZC3H15 ZNF16 ZNF280D ZNF283 ZNF460 ZNF552 ZNF670 ZNF8

Link: http://www.ncbi.nlm.nih.gov/gene/445582
